Transcription factor: KLF8 (KLF transcription factor 8)
Species: Homo sapiens
Database: ChEA3 tissue library, lung
Content: genes co-expressed with the factor in samples of this tissue

Co-expressed genes (300):
APOL4, ZSCAN30, ZNF471, ZC3H11D, CFAP69, ABCC9, ZNF37BP, SPTLC3, CLN5, C4BPB, CCDC125, ACOT11, ERVW-1, UNC80, AL023806.1, GADL1, ABCA9, ADAMTSL3, MYLK3, CYP46A1, HTN1, FAM228B, ACSM2A, STK33, PEAK1,
KCNB1, CYB5R4, SCD5, RDH16, INTU, LDHAL6CP, ZNF519, EPPIN, CCDC169, AP002962.1, WTIP, FBXO15, ODF2L, ZNF493, CAPS2, CCDC122, TMEM182, PARP15, KIAA1328, TMEM212, NXNL2, RGMA, RP11-536C10.3, EYS, ASB3,
FAM47E, PGM5P2, HTRA4, POTEC, LINC02898, PCDHA4, B4GALNT2, STARD8, SULT1B1, CECR7, MTRFR, RASEF, MYORG, GLIPR1L2, CYB5R5, ZNF670-ZNF695, STK3, EFCAB3, IGFL4, KPNA5, CACNB4, SPATA6L, RP11-153M7.3, FAM241A, MIPOL1,
RP11-47I22.4, RP1-76C18.1, ALPK1, FSIP2, AC008072.1, SCART1, OPHN1, CCDC30, NEGR1, REXO1L1P, FRK, ATP10B, RP11-308D16.2, LRRTM4, ASPA, TBC1D32, CYSLTR1, SLC22A25, FGF13, RP11-10O17.1, L2HGDH, UTS2B, DYNAP, TBC1D8B, RP11-9J18.1,
GSG1, MAB21L3, INO80C, SHC4, TCTN1, GSTM2, DPY19L2P2, CYP3A5, ADAM32, NOPCHAP1, EPB41L4A, EFCAB6, RP11-526A4.1, SRD5A1, CES3, BLOC1S6, CT476828.21, CT476828.5, ZNF445, ANKRD20A3P, OR4A14P, RPS6KA5, TMEM45A, C4orf36, ATP9B,
ORC4, TECRL, RP11-402K9.1, GNRHR2, MGAT4C, WDPCP, ALG11, USP33, DUX4L19, TTC34, ZNF562, CHP2, HTN3, SLCO1A2, BBS5, MROH7, HERC2P8, HERC2P5, TEX9, RP11-749H20.3, SPP2, PGBD2, SPINK9, FAM221A, CFAP54,
CT476828.20, DUX4L26, ANKRD20A8P, RP11-307A17.2, KCNC4, DDHD1, COL28A1, MCF2L2, SZT2, KLHL33, XKR9, ATXN3, FTO, SLC35E3, REDIC1, TCAF2, CRYBB2P1, RP11-192H23.4, NEDD4, PACRGL, RP11-74M13.4, TTC7B, ROCK1P1, PATE4, RPAP2,
HELB, MED9, PPIP5K2, FOXD4L5, LCLAT1, AKR1B15, SHISA9, GYG2P1, TOGARAM2, C15orf40, ADH4, SKINT1L, SLC38A9, TBC1D29P, RP5-1000K24.2, GOLGA8F, RP1L1, RP11-432M8.5, TPH2, XAF1, GTF2IP13, SERPINA10, ZNF429, NFX1, UGT8,
USP17L11, DNAH8, AGO3, ASTN2, CCDC144A, RP11-484L7.2, CCDC90B, SHPRH, ZNF506, ZKSCAN3, ZNF788P, METTL21A, HLA-L, MTARC1, REV3L, NIBAN3, RGSL1, ZDHHC15, DELEC1, LRTM3, CDC27P1, SFT2D2, HLA-DQA1, RP5-1063M23.3, PCSK5,
C2CD3, ZNF224, FAM135B, TCP10L3, ZNF793, RPL3L, OR11A1, FGGY, ZNF705G, TEX35, ACADSB, PCDH15, AC008565.1, USP6, SLC14A2, AC009299.4, CTD-2554C21.2, ZNF280D, GALR1, HHLA1, SLC2A5, GOLGA8J, DMD, LPA, RILPL2,
RP11-726G1.1, AC073333.1, SLC22A8, MORC4, ZNF780A, SULT1C5P, KIR3DX1, KATNAL2, FAM90A24, ACSM2B, KIAA2012, MTCO1P1, CPN2, CFAP92, CDC27P3, ABAT, AL136097.1, GK5, SLC27A1, RP11-203I2.2, SOD2, TIGD1, BCO2, PDE6A, NAPG,
KCNV1, OPRM1, FAM153B, THUMPD1, CCDC148, ZNF480, DNM1P51, DUX4L25, GOLGA6A, ANKLE1, USH2A, XKR4, FER, ABHD12B, SLC37A2, PUS7L, ABCC12, KCNE4, GABRG3, FAM120C, RP11-455G16.1, ACSF3, ANKRD36BP2, C8orf34, NADSYN1
